Myog (myogenin)
Mus musculus, TransmiR v3, literature

Activated microRNAs (5):
- mmu-mir-133a-1: feedback loop; PMID 16731620
- mmu-mir-133a-2: feedback loop; PMID 16731620
- mmu-mir-1a-1: PMID 16731620
- mmu-mir-1a-2: PMID 16731620
- mmu-mir-206: PMID 16731620
